microRNA set: metanephric nephron development (GO:0072210)
Species: Mus musculus
Database: miEAA, GO Annotations indirect mature

microRNAs (14):
- mmu-miR-3101-5p
- mmu-miR-340-5p
- mmu-miR-344b-3p
- mmu-miR-381-3p
- mmu-miR-465a-5p
- mmu-miR-465b-5p
- mmu-miR-465c-5p
- mmu-miR-466d-5p
- mmu-miR-466i-5p
- mmu-miR-466k
- mmu-miR-466l-5p
- mmu-miR-471-5p
- mmu-miR-539-3p
- mmu-miR-669f-3p
